mammary gland epithelial cell differentiation
Homo sapiens, Harmonizome dataset GO Biological Process Annotations 2023

The process in which a relatively unspecialized epithelial cell becomes a more specialized epithelial cell of the mammary gland. (Gene Ontology, GO_0060644)

Link: http://amigo.geneontology.org/amigo/term/GO_0060644
Set type: biological process
Association: gene-biological process associations from curated gene annotations
Measurement: association by literature curation

Genes (8):
- AKT1 (AKT serine/threonine kinase 1)
- AKT2 (AKT serine/threonine kinase 2)
- ERBB4 (erb-b2 receptor tyrosine kinase 4)
- FOXB1 (forkhead box B1)
- ID2 (inhibitor of DNA binding 2)
- IRF6 (interferon regulatory factor 6)
- LATS1 (large tumor suppressor kinase 1)
- ZNF703 (zinc finger protein 703)
